CLK3
Homo sapiens, Harmonizome dataset Kinase Library Serine Threonine Kinome Atlas

CDC-like kinase 3. This gene encodes a protein belonging to the serine/threonine type protein kinase family. This protein is a nuclear dual-specificity kinase that regulates the intranuclear distribution of the serine/arginine-rich (SR) family of splicing factors. Two transcript variants encoding different isoforms have been found for this gene. Related pseudogenes are located on chromosomes 1 and 9. [provided by RefSeq, Jul 2008] (NCBI Entrez Gene Database, 1198)

Set type: kinase
Association: substrate-kinase associations from high-thorughput phosphoproteomics data
Measurement: protein phosphorylation by PSPA

Genes (100):
NFRKB KATNA1 IRS4 SCAF1 HEXIM1 SLBP NCOR1 PROB1 PPP1R18 RNPS1 KCNB1 TACC2 KAT5 CIT OPHN1 MED9 C16orf54 METTL14 FBRS MAST1 CENPI NCBP3 SPEN EHBP1L1 ZDHHC8
FMNL1 SH2B2 PHLDB1 CEP135 PRPF38B TRIOBP BLM HR BAZ1A CEP164 HPS3 PRR11 CREBZF UBXN7 YTHDC1 RBM10 DNM3 SRSF2 SRSF8 RAB44 SNX22 ARHGAP9 CENPA PLEKHA5 NOM1
COBLL1 CRACD DENND1A PHF3 SCARF2 WDR4 BUD13 ZFPM1 CNOT12 PALM FHIP1B CDCA5 DROSHA PDHX MAP1A ILF3 CLINT1 ZFHX3 H1-4 LHX2 MTX1 POGZ UBAC1 TBX2 RSL1D1
ZC3H13 TBC1D2B CSPP1 IRF2BP2 IRF2BP1 IRF2BPL LCP2 UBR5 RBM8A HNRNPUL1 KIF1C TAF4 HSF1 MBOAT7 ZC3H18 CLIC6 SRRM1 SRRM2 EFHC2 SCAF11 PEG10 COIL SPTBN1 SAP130 NEFH
